# BRWD1-IT1

Organism: Homo sapiens
Source: Enrichr library lncHUB lncRNA Co-Expression
Set type: genes whose expression correlates most with the named gene across public RNA-seq samples
Resource: https://amp.pharm.mssm.edu/lnchub/

Genes (100):
ADAM20 AGO3 ANKAR ANKRD36 ANKRD36B ANKRD61 ARID1B ATAD2B ATXN3 BAZ2B BIRC6 BRWD1 BTBD18 C11orf65 C6orf163 CCDC7 CD160 EBLN2 FSIP2 GCNT7 GDAP2 GPR18 GPR52 GPR82 HAPSTR1
HYCC2 INO80D INTS6 KMT2C LCOR MAP3K2 MBD5 MDM4 MYSM1 N4BP2L2 NEBL NFAT5 NKTR NOTCH2NLA NUFIP2 OCLM OR1L6 PBOV1 PHC3 PHIP POU5F2 PROX2 PUS7L RC3H1 REL
RO60 SHPRH SLC60A2 SLC9C1 SMG1 SPATA31G1 SPDYE1 SPDYE16 SPDYE2 SPDYE2B SPDYE5 SPDYE6 SPDYE9 SREK1 SUMO4 TAS2R13 TAS2R19 TAS2R20 TAS2R3 TAS2R30 TAS2R31 TAS2R4 TAS2R43 TAS2R46 TAS2R50
TET2 TNRC6B TYW5 UBN2 USP45 VPS13B VPS13C WDPCP WDR74 ZBTB37 ZNF141 ZNF207 ZNF451 ZNF460 ZNF493 ZNF506 ZNF518A ZNF546 ZNF717 ZNF782 ZNF808 ZNF81 ZNF852 ZNF891 ZNF91
